microRNA set: mir-24
Organism: Sus scrofa
Source: miEAA, miRBase Family precursor

microRNAs (2):
ssc-mir-24-1, ssc-mir-24-2
